Organism: Homo sapiens
Source: Harmonizome dataset GeneRIF Biological Term Annotations
Set type: biological term
Association: gene-biological term associations from literature-supported statements describing functions of genes
Measurement: association by literature curation

Genes (16):
BCL2L1, CASP3, DFFB, EPO, FLT3, HOXB4, MAPK1, MAPK3, MCL1, NUP153, PTPN1, PTPN11, PTPN6, RPS19, TNFRSF1B, TRIB2

Gene set: tf1
